microRNA set: glucosidase activity
Species: Homo sapiens
Database: miEAA, miRPathDB GO Molecular function mature

microRNAs (1):
- hsa-miR-191-5p
